Organism: Homo sapiens
Source: miEAA, GO Annotations indirect mature

microRNAs (33):
- hsa-miR-548a-3p
- hsa-miR-324-5p
- hsa-miR-888-3p
- hsa-miR-34a-5p
- hsa-miR-372-5p
- hsa-miR-548f-3p
- hsa-miR-513c-3p
- hsa-miR-183-5p
- hsa-miR-6719-3p
- hsa-miR-578
- hsa-miR-616-5p
- hsa-miR-371a-5p
- hsa-miR-16-5p
- hsa-miR-489-3p
- hsa-miR-371b-5p
- hsa-miR-548ar-3p
- hsa-miR-144-5p
- hsa-miR-548az-3p
- hsa-miR-3671
- hsa-miR-4282
- hsa-let-7e-5p
- hsa-miR-3606-3p
- hsa-miR-206
- hsa-miR-548e-3p
- hsa-miR-5583-3p
- hsa-miR-3613-3p
- hsa-miR-361-3p
- hsa-miR-373-5p
- hsa-miR-5582-3p
- hsa-miR-526b-5p
- hsa-miR-3913-3p
- hsa-miR-513a-3p
- hsa-miR-1-3p

microRNA set: regulation of delayed rectifier potassium channel activity (GO:1902259)
